ZSCAN9 (zinc finger and SCAN domain containing 9)
Homo sapiens, ChEA3 tissue library, prostate

Content: genes co-expressed with the factor in samples of this tissue

Co-expressed genes (300):
ZSCAN26 ZNF311 SLC35B3 BTN2A1 PGBD1 ZKSCAN4 ZKSCAN8P1 SPATA9 BOD1 AFP GPR150 AC010733.5 ZBTB2 HESX1 LEAP2 HNRNPDL STK38 ZBTB49 AC005682.6 OPN1SW LTC4S PLAC8L1 PRSS45P TMIE NKAPL
NOAZFP TIGD4 ZNF603P UNC5CL STX18 RP11-72M10.4 ADRA1B CLDN22 RP11-20I20.1 GPAT3 RPLP1P6 BTN2A2 PDCL3P4 C3orf49 SLC22A1 RPS27A SLC6A7 RAB1A ZBED8L ABT1 ZSCAN16 UBTD2 RP11-281O15.7 SPZ1 TLR1
TRIM39 TIFAB ZNF184 TMEM242 RP11-379K17.5 RP1-130G2.1 KBTBD2 CDYL EXOC1 SUCNR1 ZNF300P1 MCUB RP11-83A24.1 ZSCAN12P1 APOM PCDHB4 GBE1 AC011380.8 GNRH1 BTC ANAPC10 HMGB3P22 TICAM2 ZNF602P ZSCAN21
ADPRH ADAMDEC1 TBP ALMS1P1 MEGF10 RPL29P19 RP4-756H11.5 TMEM39A TBC1D23 RPL7P18 RP11-798K23.5 CLEC5A FAM3C ZNF366 UBE2B TLR9 EXOC2 TM4SF19-DYNLT2B RMP64 RP11-529F4.1 SLCO4C1 UGT3A2 BTN2A3P HSPA8P19 C4orf17
SNRNP27 C6orf52 USP38 AC010468.1 NEU4 RP11-466G12.2 RAB28 ZNF474 TTC23L RIPK1 FOXD4L1 TIMD4 CTD-2195M15.1 CAPN2 RP11-668G10.2 SEPHS2P1 CD200R1 PKLR UNC50 AC006978.6 C1GALT1C1L PCGF1 FGF17 RPS20P4 AC007679.4
LRRIQ4 AC069257.6 TRMT11 SUPT7L CTD-2015H6.2 AOX3P MTCO3P9 SLC9C1 LRRC14B OPN3 GS1-124K5.12 AC009014.3 KATNA1 SERTAD2 CTC-428G20.1 HOXA2 AL121657.4 KIAA0319 AC132008.1 ARL4A CRYGS LARP1P1 RDH14 RP11-427P5.3 CDK7
TTC27 DCLK3 PRAMEF22 CDHR2 HMGB3P3 TEX44 LSMEM1 UTP3 ZUP1 PIGC RPL12P21 DDTP1 CFAP96 ANKMY2 ATP6V1G2 AASDH TRIM50 GAR1 RP11-38C17.1 MKRN2 CLINT1 QPCT DUSP12 ADTRP WDR53
SHISAL2B YAE1 RP11-669B18.1 PCDHB18P IL12A PTPN12 PDE6D UGP2 TMED11P AC069282.6 GLRB ROPN1 DKK2 IL38 LRIT3 STK32B SPINK8 NME8 GLYAT EPCAM ATPSCKMT EIF3KP1 FBXO30 ACP1 AC004985.12
YTHDC1 RPS4XP7 TMEM217 UXS1 SLC18B1 PLCXD2 RP1-13D10.3 SETD9 ATP2B2 RP11-588L15.1 TDP2 PLSCR2 CALM2 CLDND1 CHRNA1 AC008592.3 AC009237.2 RP9 MKRN1 ZNF732 RP11-252I14.2 BTN1A1 RP1-13D10.2 TNFRSF21 METTL18
C2orf42 PLRG1 CD83 EN1 ZNF165 CFAP100 AC068134.10 MARK3P3 MAP6D1 MYO1B CD63 LTO1P1 PCMT1 CR1L SLC4A9 FBLL1 RP11-163E9.2 EEF1B2 SHOX2 TAFA1 TULP1 NHLRC1 RARS2 NRROS AGER
IQCB1 WDSUB1 RAC1 ASS1P12 RNF146 RP11-62J1.3 KCMF1 GZMA HK3 MRFAP1L1 CTHRC1 CETN4P GORAB PLEKHF2 RP11-15J10.1 TREML3P RPL24 ZNF204P LMX1A COPB2 CAB39 PRPH2 STX11 GNPAT RFESD
C3orf22 PSMD4 PITX2 UBL5P3 RNF181 RASL11B C1QTNF2 SEC13 OR7E122P SLC26A6 GUSBP6 THUMPD2 MRPL33 RPL38P4 CTB-2L9.1 CTC-224D3.1 ROPN1L TTC1 CTC-303L1.1 TBC1D22B MED10 ZNF12 RPS26P21 WBP11P1 BMP3
